Organism: Pseudomonas aeruginosa PAO1
Source: Gene Ontology annotations
Aspect: biological process
Evidence codes: IMP mutant phenotype

Genes annotated directly (1):
- PA4843: involved in, IMP PMID:25331436

GO term: response to L-glutamate
Any process that results in a change in state or activity of a cell or an organism (in terms of movement, secretion, enzyme production, gene expression, etc.) as a result of an L-glutamate stimulus.
Identifier: GO:1902065
Parent terms: is a response to amino acid; is a response to nitrogen compound; is a response to oxygen-containing compound
